Disease: Kleefstra syndrome due to 9q34 microdeletion
Species: Homo sapiens
Database: Orphanet rare diseases and associated genes
Identifier: ORPHA:96147
Parent terms: is a Partial deletion of the long arm of chromosome 9 syndrome; is a Kleefstra syndrome; is a Chromosomal anomaly with epilepsy as a major feature

Associated genes (1):
- EHMT1 (euchromatic histone lysine methyltransferase 1): role in the phenotype, PMID:20945554
